Organism: Xenopus laevis
Source: Gene Ontology annotations
Aspect: biological process
Evidence codes: IEA electronic annotation; ISS sequence or structural similarity

Genes annotated directly: acts upstream of or within, IEA (7):
- fbxl21.L (F-box and leucine-rich repeat protein 21 L homeolog)
- fbxl3.L (F-box and leucine-rich repeat protein 3 L homeolog)
- fbxl3.S (F-box and leucine-rich repeat protein 3 S homeolog)
- fbxw7.L (F-box and WD repeat domain containing 7 L homeolog)
- fbxw7.S (F-box and WD repeat domain containing 7 S homeolog)
- ube3a.L (ubiquitin protein ligase E3A (human papilloma virus E6-associated protein, Angelman syndrome) L homeolog)
- ube3a.S (ubiquitin protein ligase E3A (human papilloma virus E6-associated protein, Angelman syndrome) S homeolog)

Genes annotated directly: acts upstream of or within, ISS (8):
cdk1.L, cdk1.S, ddb1.S, hdac3.S, hnf4a.S, id2.L, id2.S, siah2.L

Further genes annotated to more specific terms (5):
gnaq.L, gna11.L, cipc.S, gnaq.S, cipc.L

GO term: regulation of circadian rhythm
Any process that modulates the frequency, rate or extent of a circadian rhythm. A circadian rhythm is a biological process in an organism that recurs with a regularity of approximately 24 hours.
Identifier: GO:0042752
Parent terms: is a regulation of biological process
Regulates: regulates circadian rhythm
Child terms with annotated genes: entrainment of circadian clock (3); negative regulation of circadian rhythm (2)
